E2F3 (E2F transcription factor 3)
Homo sapiens, ChEA3 tissue library, colon

Content: genes co-expressed with the factor in samples of this tissue

Co-expressed genes (300):
PPRC1, DCAF1, ZNF142, MCMBP, NUP153, MTHFD1L, HSP90AB1, POLR3G, NUP188, MKI67, KPNB1, QSOX2, TWNK, NAT10, NUCLEOLIN, PDP1, FBXO41, SHCBP1, TUBGCP3, TICRR, RAD23B, EXOSC9, PDCD11, ARHGAP11A, TMEM201,
AKAP12, POP1, ABHD10, CHAMP1, QSER1, AOC2, MCIDAS, GTF3C4, ELFN2, PAICS, UBFD1, PABIR2, KPNA2, PRMT5, PPAT, LRIT3, SPINDOC, GEMIN4, KIF23, LRFN1, CCT8, LMNB2, LYAR, XPO5, UBE2O,
TYMS, KIF18B, MAGEA2, INCENP, UTP18, RP11-21I4.3, LTV1, DRC2, TPX2, CCNJ, RP11-530A18.1, STIP1, KHSRP, RAD54L, MCTS2, XRCC6, AC068134.10, WNT10B, TSSK5P, ANKRD40, CIP2A, SLC25A32, TECTA, NALF2, DCBLD2,
RUMY3, CDK2, SLC35F3, SLC10A4, RFWD3, NCAPG, CDCA5, SSRP1, CTD-2010I16.1, NME1, DNMT1, MCM5, PRPF8, PA2G4, ALYREF, WDR75, UTP4, ERI1, ZBTB39, MAGEB2, FOXD4, GTPBP4, AASDHPPT, POM121C, MINAR1,
RBM14, GABRQ, OR51B4, RAC3, HS6ST2, SYNCRIP, WDR43, DIRAS1, AC026954.6, MPP3, UHRF1, KRTAP2-5P, MYBBP1A, BYSL, GUCA1B, RP11-381E24.1, EXO1, DSTNP1, MCM6, RRP1B, FRMD5, BCL9L, MCM10, TERT, DHX33,
FAM24A, TXNRD3, TSPAN5, SNAPC4, CHAF1A, PLAC8L1, MCM3, KIFC1, RP13-685P2.7, E2F7, LTB4R2, CAD, TRIM28, YWHAG, AEN, SH2D5, CDCA8, MDC1, WDR3, SYTL3, UBQLN1, TCOF1, SIX4, DHX9, SLC27A6,
PLK1, SKA3, ESPL1, PPAN-P2RY11, ARHGAP19, DEPDC1, ILF3, KRTAP2-4, RPA1, USP10, ARHGAP29, DDIAS, DHX34, CBX1, CEP55, EIF3A, WDCP, CDC6, SMG8, ANKRD61, ABCC1, NOP2, TRHR, URB2, CDC25A,
CTU2, SNRNP200, WNT16, SACS, MTNAP1, KITLG, TP73, TFDP1, CCNE1, ZIC2, SUPT16H, FAF2, SLC39A6, PARP1, NAA15, TTI1, SRSF1, DDX47, OTX1, PSMD12, TACC3, GCN1, POLR1B, CCDC137, CHD5,
SASS6, M1AP, SART3, ZNF202, VARS1, EME1, MAD2L1, RP11-326C3.16, NKRF, SLC41A1, ATP6V1E2, PARP2, HBE1, MAGEA3, NOC2L, CBX2, IPO5, PFAS, GCSH, IPO9, DHX37, POMGNT2, DDX46, MCM2, STIL,
OR51AB1P, RNPS1, AHCTF1, LAPTM4B, TAF1A, NUFIP1, USP39, AIRIM, SLC19A1, IPO4, NOLC1, HEATR6, TSR1, RNF182, ORC1, GART, NKX1-2, HMGXB4, ARL14EPL, SERBP1, LRRC42, HASPIN, UNC13A, MEIOSIN, NOP14,
SMIM13, LHX2, RBMXL2, TIMELESS, HOXC9, CPA4, UBASH3B, EREG, FOSL1, NUP93, CCT2, BUB1B, RPS6KB1, GTSE1, FEN1, HNRNPM, FANCI, TGM1, ACTR5, RUVBL1, CDCA4, PDCD2, FOXD4L1, CDR2L, RRP9,
NACC1, LMNB1, DTL, HAUS6, RUMY4, FASN, DDX31, TCEA1P4, CCT3, GRWD1, BIRC5, NAA50, SMARCC1, GNAT2, PRC1, LRRC39, GRPEL1, MCM4, MAGEB17, SMN2, SOX12, RP11-460N20.7, NUP160, ONECUT3, GSTM3P1
